# thrombopoietin receptor activity

Organism: Bos taurus
Source: Gene Ontology annotations
Aspect: molecular function
Evidence codes: IEA electronic annotation

Combining with the glycoprotein thrombopoietin and transmitting the signal from one side of the membrane to the other to initiate a change in cell activity.

Genes annotated directly (1):
- MPL (MPL proto-oncogene, thrombopoietin receptor): enables, IEA

Identifier: GO:0038164
Parent terms: is a cytokine receptor activity
